Gene set: pulmonic stenosis
Species: Homo sapiens
Database: Harmonizome dataset HPO Gene-Disease Associations
Link: http://compbio.charite.de/hpoweb/showterm?id=HP:0001642
Set type: phenotype
Association: gene-phenotype associations by mapping disease genes to disease phenotypes
Measurement: association by data aggregation

Genes (38):
ADAMTS10, ADK, ANKS6, ARHGAP31, B3GLCT, BRAF, CHD7, CHST3, CYP24A1, ELN, FBN1, FKTN, G6PC3, GATA4, GATA6, GDF1, GPC3, HRAS, IGFBP7, KANSL1, KRAS, LTBP2, NF1, NOTCH1, NRAS,
NRXN1, PTPN11, RAB23, RIT1, SEMA3E, SHOC2, SKIC3, SMAD3, SOS1, STRA6, WASHC5, ZEB2, ZIC3
